Set: PMC7889611-41467 2021 21346 MOESM7 ESM.xlsx-Immature TEC-2-Unnamed 0 TEC
Species: Homo sapiens
Database: Enrichr library Rummagene kinases
Study: PMC7889611
Set type: gene sets mined from supplementary tables of open-access papers
Resource: https://rummagene.com/

Genes (502):
AAK1, ABCA1, ABHD17A, ACADL, ACBD6, ADARB1, ADCY2, ADH5, ADHFE1, ADI1, AFAP1L1, AKAP9, AKR1A1, AKR1C1, AKR1C2, AKR1C3, AKR1C4, ALDH1L1, ALKBH7, AMOT, ANAPC16, ANG, ANKRD49, ANKS1B, ANP32B,
AQP3, AR, ARG2, ARHGAP10, ARL14EP, ARRDC2, ATP10D, ATP8B4, AZI2, BAG1, BEND5, BEX1, BEX2, BOD1L1, BRD1, BRI3, BST2, BTBD6, C3, CALCOCO1, CALCOCO2, CALM1, CAMLG, CAST, CBR1,
CCDC3, CCND3, CD46, CD81, CDH2, CDKN1C, CDV3, CENPB, CEP112, CFD, CHCHD10, CHD9, CHPT1, CHURC1, CIB1, CIRBP, CIRSR, CLU, CMTM8, CMYA5, CNBP, COPS2, COPZ2, CORO6, CPE,
CREBRF, CREBZF, CRYAB, CSDE1, CSNK2A2, CSTA, CTBP2, CTSD, CTSF, CTSL, CTSV, CTSZ, CWF19L2, CYP3A5, DCN, DCXR, DDIT4, DENND6A, DHRS7, DPYS, DTWD1, DUSP23, EBPL, ECHDC3, ECI1,
EEF1A1, EEF1A1P5, EEF1B2, EIF3E, EIF3G, EIF4B, EIF5, EMB, ENC1, ENPP1, EPHX2, ERICH1, ERP29, ERRFI1, EYA1, F3, FAM107A, FAM162A, FAM89B, FANCE, FARP1, FAU, FBXO32, FHOD3, FIBIN,
FIS1, FKBP5, FLNB, FLRT3, FOXC1, FOXG1, FOXJ3, FOXO1, FOXO3, FRA10AC1, FRAT2, FTL, FXR1, GABARAP, GAL, GALNT1, GALNT15, GALNT17, GCC2, GHR, GLRX5, GLUL, GNAS, GNG7, GSTM3,
GSTO1, GSTP1, GXYLT2, H1-0, H2AC20, H4C1, H4C11, H4C12, H4C13, H4C14, H4C15, H4C16, H4C2, H4C3, H4C4, H4C5, H4C6, H4C8, H4C9, HACD4, HBP1, HEBP1, HEBP2, HEXD, HIF3A,
HSBP1L1, HSD17B2, HTRA1, IGFBP2, IGFBP5, IL1R1, IL6ST, ING2, IQGAP1, ISCU, ITGA10, ITGB1, ITGB5, ITM2B, JUND, KANK1, KCTD6, KIAA1217, KLF13, KLF15, KLF9, KLK11, KRT10, KRT6A, KRT6B,
KRT6C, KRT7, KRTCAP2, KRTCAP3, LAMA3, LAMB1, LAMTOR1, LAMTOR4, LDLRAP1, LETMD1, LMO2, LMO3, LMO4, LRP1B, LRPAP1, LY6K, MACF1, MACROD1, MACROD2, MAF1, MAOA, MAP2K2, MBD2, MBD4, MED10,
MEIS2, MET, MGAT4B, MGST1, MIMS2, MLH3, MLXIPL, MPHOSPH8, MT-ATP6, MT-ATP8, MT-CO1, MT-CO2, MT-CO3, MT-CYB, MT-ND1, MT-ND2, MT-ND3, MT-ND4, MT-ND4L, MT-ND5, MT1X, MT2A, MTCH1, MTLN, MTPN,
MTSS1, MXI1, MXRA7, MYBPC1, MYO1D, N4BP2L2, NACA, NDRG1, NDRG2, NFIC, NFIL3, NFIX, NFKBIL1, NKTR, NME3, NMRK1, NNMT, NOP53, NPR3, NPTX1, NR2F2, NR2F6, NRG2, NRP1, NRTN,
NSA2, NT5C, NUDT3, NUMA1, NUPR1, OARD1, OCIAD1, ORMDL1, OSBPL1A, OSBPL6, OTULIN, OXR1, PAXBP1, PBX3, PCMTD1, PDCD4, PDE1A, PDK4, PDXK, PERP, PFDN5, PHB2, PHC2, PHF3, PIGH,
PIK3CA, PIK3IP1, PIK3R1, PINK1, PLXNA2, PLXNB1, POLR3GL, POR, PPP4R3B, PPP6R2, PRDX6, PRPF8, PRR13, PRRG4, PRXL2A, PTMS, PTPN1, PTPRA, PURA, QKI, R3HDM2, RAB34, RANBP2, RASSF6, RASSF8,
RASSF9, RBIS, RETREG1, RFNG, RIC3, RNPC3, RPL11, RPL13, RPL14, RPL18, RPL19, RPL21, RPL22, RPL24, RPL28, RPL29, RPL3, RPL30, RPL34, RPL36, RPL36A, RPL36AL, RPL37, RPL37A, RPL37AP8,
RPL38, RPL5, RPL6, RPL7A, RPL8, RPL9, RPLP1, RPS12, RPS13, RPS14, RPS16, RPS19BP1, RPS21, RPS23, RPS24, RPS25, RPS26, RPS26P11, RPS27, RPS27A, RPS27L, RPS28, RPS29, RPS3, RPS3A,
RPS4X, RPS7, RPS9, RSL24D1, S100A6, SAA1, SAA2, SARAF, SAT2, SCNN1A, SDK1, SEC62, SELENOM, SELENOP, SERPINF1, SERPING1, SESN1, SF1, SGF29, SH3BP5, SH3GLB2, SHPRH, SLC16A11, SLC1A5, SLC25A28,
SLC25A3, SLC66A2, SLC6A1, SLC9A9, SLPI, SMARCD2, SMDT1, SMIM19, SMIM7, SOD3, SPAG9, SPIDR, SPRY1, SPSB3, SRGAP3, SSBP4, ST13, ST13P4, ST13P5, STOX1, SULF2, SUN2, SURF1, SYF2, SYTL4,
TAF10, TAF15, TARS3, TCEAL3, TCEAL5, TKT, TLE5, TM9SF3, TMEM109, TMEM141, TMEM204, TMEM237, TMEM238, TMEM243, TMEM259, TMEM38A, TMEM54, TMEM59, TMEM91, TMTC1, TMX4, TOMM20, TOMM7, TP53INP1, TPT1,
TPT1P8, TRIM28, TRMT9B, TSC22D3, TSPYL2, TST, TUT4, TXNIP, UBA52, UBAC1, UBALD2, UBE2B, UBE2M, UBL3, UBXN1, UFD1, UGP2, UPF1, UPF2, UQCRB, URI1, USP34, USP7, VAMP8, VEGFB,
VPS13C, VPS36, VPS51, WBP1L, WDR11, XRRA1, YBX3, YPEL3, ZBTB16, ZC3H6, ZFPM1, ZFTRAF1, ZHX3, ZNF117, ZNF358, ZNF490, ZNF524, ZNF595, ZNF708, ZNF716, ZNF718, ZNF726, ZNF728, ZNF732, ZNF787,
ZNF90, ZRANB2
